Organism: Homo sapiens
Source: INOH, ConsensusPathDB

Genes (64):
BTRC, CHUK, CUL1, FBXW7, IKBKB, IKBKG, IL1A, IL1B, IL1R1, IL1RAP, IRAK1, IRAK4, JUN, MAP3K7, MYD88, NFKB1, NFKBIA, NFKBIB, NFKBIE, PEDS1, PEDS1-UBE2V1, PSMA1, PSMA2, PSMA3, PSMA4,
PSMA5, PSMA6, PSMA7, PSMB1, PSMB10, PSMB2, PSMB3, PSMB4, PSMB5, PSMB6, PSMB7, PSMB8, PSMB9, PSMC1, PSMC2, PSMC3, PSMC4, PSMC5, PSMD1, PSMD10, PSMD11, PSMD12, PSMD13, PSMD2, PSMD3,
PSMD4, PSMD5, PSMD6, PSMD7, PSMD8, PSMD9, RELA, SKP1, TAB1, TAB2, TOLLIP, TRAF6, UBE2N, UBE2V1

Pathway: IL-1 NFkB
